GO term: dorsal root ganglion morphogenesis
Species: Canis lupus familiaris
Database: Gene Ontology annotations
Description: The developmental process by which a dorsal root ganglion is generated and organized.
Identifier: GO:1904835
Synonyms: ganglion of dorsal root morphogenesis; ganglion spinalis morphogenesis; spinal ganglion morphogenesis; spinal ganglion part of peripheral nervous system morphogenesis
Parent terms: is a ganglion morphogenesis; part of dorsal root ganglion development
Aspect: biological process
Evidence codes: IEA electronic annotation

Genes annotated directly (1):
- NRP2 (neuropilin 2): involved in, IEA
